# phosphoserine residue binding

Organism: Xenopus laevis
Source: Gene Ontology annotations
Aspect: molecular function
Evidence codes: ISS sequence or structural similarity

Binding to a phosphorylated serine residue within a protein.

Genes annotated directly (1):
- ywhaz.L (tyrosine 3-monooxygenase/tryptophan 5-monooxygenase activation protein zeta L homeolog): enables, ISS

Identifier: GO:0050815
Parent terms: is a protein phosphorylated amino acid binding
